Structure: cervical vertebral pre-cartilage condensation
Species: Mus musculus
Database: Alliance of Genome Resources curated wild-type expression
Identifier: EMAPA:17216
Parent terms: is a vertebral pre-cartilage condensation; part of axial skeleton cervical region
Aspect: anatomical structure

Genes expressed here (2):
- Hoxa3 (homeobox A3): (TS15, RNA in situ) PMID:11566859
- Hoxd3 (homeobox D3): (TS15, RNA in situ) PMID:11566859
